microRNA set: GO0034983 peptidyl lysine deacetylation
Species: Homo sapiens
Database: miEAA, miRWalk GO mature

microRNAs (26):
hsa-let-7c-5p, hsa-miR-433-3p, hsa-miR-138-5p, hsa-miR-30c-5p, hsa-miR-128-3p, hsa-miR-9-5p, hsa-miR-331-3p, hsa-miR-1-3p, hsa-miR-132-3p, hsa-miR-216a-5p, hsa-miR-449a, hsa-miR-365a-3p, hsa-miR-449b-5p, hsa-miR-192-5p, hsa-miR-181b-5p, hsa-miR-181a-5p, hsa-miR-335-5p, hsa-miR-215-5p, hsa-miR-217-5p, hsa-miR-29b-3p, hsa-miR-181c-5p, hsa-miR-140-5p, hsa-miR-199a-5p, hsa-miR-22-3p, hsa-miR-34a-5p,
hsa-miR-124-3p
